Organism: Homo sapiens
Source: Harmonizome dataset GeneRIF Biological Term Annotations
Set type: biological term
Association: gene-biological term associations from literature-supported statements describing functions of genes
Measurement: association by literature curation

Genes (7):
AGFG1, BIRC2, BIRC3, CYLD, DIABLO, LEF1, TRAF2

Gene list: ciap
